Organism: Homo sapiens
Source: Enrichr library Elsevier Pathway Collection
Set type: genes taking part in a curated pathway
Resource: http://www.transgene.ru/disease-pathways/

Genes (66):
- AGER (advanced glycosylation end-product specific receptor)
- AIM2 (absent in melanoma 2)
- AKT1 (AKT serine/threonine kinase 1)
- BCL10 (BCL10 immune signaling adaptor)
- BGN (biglycan)
- BLNK (B cell linker)
- BTK (Bruton tyrosine kinase)
- CARD8 (caspase recruitment domain family member 8)
- CARD9 (caspase recruitment domain family member 9)
- CASP1 (caspase 1)
- CCL2 (C-C motif chemokine ligand 2)
- CD44 (CD44 molecule (IN blood group))
- CDC42 (cell division cycle 42)
- CLEC4E (C-type lectin domain family 4 member E)
- CXCL1 (C-X-C motif chemokine ligand 1)
- CXCL2 (C-X-C motif chemokine ligand 2)
- EZR (ezrin)
- FOS (Fos proto-oncogene, AP-1 transcription factor subunit)
- GRB2 (growth factor receptor bound protein 2)
- HMGB1 (high mobility group box 1)
- HRAS (HRas proto-oncogene, GTPase)
- IL18 (interleukin 18)
- IL1A (interleukin 1 alpha)
- IL1B (interleukin 1 beta)
- IL1R1 (interleukin 1 receptor type 1)
- IL1RAP (interleukin 1 receptor accessory protein)
- IL33 (interleukin 33)
- IL33R (interleukin 33 receptor)
- IL6 (interleukin 6)
- IRAK1 (interleukin 1 receptor associated kinase 1)
- IRAK4 (interleukin 1 receptor associated kinase 4)
- JUN (Jun proto-oncogene, AP-1 transcription factor subunit)
- KRAS (KRas proto-oncogene, GTPase)
- MALT1 (MALT1 paracaspase)
- MAP2K1 (mitogen-activated protein kinase kinase 1)
- MAP2K2 (mitogen-activated protein kinase kinase 2)
- MAP3K1 (mitogen-activated protein kinase kinase kinase 1)
- MAP3K7 (mitogen-activated protein kinase kinase kinase 7)
- MAPK1 (mitogen-activated protein kinase 1)
- MAPK3 (mitogen-activated protein kinase 3)
- MYD88 (MYD88 innate immune signal transduction adaptor)
- NF2 (NF2, moesin-ezrin-radixin like (MERLIN) tumor suppressor)
- NFKBIA (NFKB inhibitor alpha)
- NLRP3 (NLR family pyrin domain containing 3)
- P2RX7 (purinergic receptor P2X 7)
- PAK1 (p21 (RAC1) activated kinase 1)
- PANX1 (pannexin 1)
- PDPK1 (3-phosphoinositide dependent protein kinase 1)
- PLCG2 (phospholipase C gamma 2)
- PRKCD (protein kinase C delta)
- PRKCE (protein kinase C epsilon)
- PRKCZ (protein kinase C zeta)
- PYCARD (PYD and CARD domain containing)
- RAC1 (Rac family small GTPase 1)
- RAF1 (Raf-1 proto-oncogene, serine/threonine kinase)
- S100A12 (S100 calcium binding protein A12)
- S100B (S100 calcium binding protein B)
- SAP130 (Sin3A associated protein 130)
- SHC1 (SHC adaptor protein 1)
- SOS1 (SOS Ras/Rac guanine nucleotide exchange factor 1)
- SRC (SRC proto-oncogene, non-receptor tyrosine kinase)
- SYK (spleen associated tyrosine kinase)
- TNF (tumor necrosis factor)
- TRAF6 (TNF receptor associated factor 6)
- TXNIP (thioredoxin interacting protein)
- VCAN (versican)

Gene set: Toll-like Receptor Independent Sterile Inflammation
